# Hereditary macular coloboma

Organism: Homo sapiens
Source: Enrichr library DisGeNET
Set type: genes associated with a disease
Resource: https://www.disgenet.org

Genes (9):
ABCB6 CLDN19 DHX38 FZD5 NMNAT1 PAX6 RDH12 SALL2 SLU7
